# SMC1A (structural maintenance of chromosomes 1A) (part 1 of 7)

Organism: Homo sapiens
Source: GTRD 20.06
Method: at least one ChIP-seq meta-cluster of the factor in the promoter, -1000 to +100 bp from the transcription start site

Bound genes (18486):
A1BG-AS1, A2M-AS1, A2MP1, AAAS, AACS, AADAT, AAGAB, AAK1, AAMDC, AAMP, AANAT, AAR2, AARD, AARS1, AARS2, AARSD1, AASDH, AASDHPPT, AASS, AATBC, AATF, ABAT, ABCA1, ABCA10, ABCA13,
ABCA15P, ABCA17P, ABCA2, ABCA3, ABCA4, ABCA5, ABCA6, ABCA7, ABCA9, ABCB1, ABCB10, ABCB6, ABCB7, ABCB8, ABCB9, ABCC1, ABCC10, ABCC11, ABCC12, ABCC3, ABCC4, ABCC5, ABCC5-AS1, ABCC9, ABCD1,
ABCD2, ABCD3, ABCD4, ABCE1, ABCF1, ABCF3, ABCG1, ABCG2, ABCG4, ABHD1, ABHD10, ABHD11, ABHD12, ABHD13, ABHD14A, ABHD14A-ACY1, ABHD14B, ABHD16A, ABHD17A, ABHD17B, ABHD17C, ABHD18, ABHD2, ABHD3, ABHD4,
ABHD5, ABHD6, ABHD8, ABI1, ABI2, ABI3, ABITRAM, ABL1, ABL2, ABLIM1, ABLIM2, ABLIM3, ABR, ABRACL, ABRAXAS1, ABRAXAS2, ABT1, ABTB1, ABTB2, ABTB3, AC000035.1, AC001226.1, AC002128.1, AC002310.2, AC002310.4,
AC002368.1, AC002456.1, AC002470.1, AC002551.1, AC003009.1, AC003070.1, AC003101.2, AC003102.1, AC003965.2, AC003986.2, AC003988.1, AC003991.1, AC004053.1, AC004054.1, AC004069.1, AC004241.4, AC004466.2, AC004471.1, AC004584.1, AC004597.1, AC004637.1, AC004771.3, AC004771.4, AC004803.1, AC004817.3,
AC004825.2, AC004832.5, AC004839.2, AC004854.2, AC004869.2, AC004882.2, AC004895.1, AC004908.2, AC004917.1, AC005013.1, AC005096.1, AC005154.4, AC005224.1, AC005225.2, AC005229.4, AC005256.1, AC005288.1, AC005304.1, AC005324.5, AC005332.1, AC005332.4, AC005342.1, AC005355.1, AC005381.1, AC005392.3,
AC005479.2, AC005519.1, AC005523.1, AC005606.1, AC005609.4, AC005609.5, AC005618.1, AC005632.3, AC005696.1, AC005746.3, AC005753.1, AC005757.1, AC005759.1, AC005785.1, AC005786.2, AC005789.1, AC005828.3, AC005828.4, AC005920.1, AC005972.1, AC005972.3, AC006058.3, AC006116.6, AC006116.9, AC006238.1,
AC006449.2, AC006449.6, AC006483.2, AC006504.7, AC006511.4, AC006960.3, AC006974.1, AC007029.1, AC007036.1, AC007223.1, AC007250.1, AC007336.2, AC007349.1, AC007375.3, AC007405.3, AC007493.2, AC007601.2, AC007656.2, AC007663.4, AC007686.3, AC007731.3, AC007780.1, AC007834.1, AC007879.3, AC007881.2,
AC007881.3, AC007922.1, AC007923.4, AC007950.2, AC007952.3, AC007991.2, AC007991.3, AC008011.2, AC008060.4, AC008063.2, AC008083.3, AC008147.1, AC008154.1, AC008164.1, AC008280.3, AC008406.3, AC008438.2, AC008443.4, AC008522.1, AC008543.5, AC008572.1, AC008608.2, AC008622.2, AC008641.1, AC008667.1,
AC008667.3, AC008667.4, AC008686.1, AC008687.3, AC008734.2, AC008735.1, AC008735.2, AC008736.2, AC008738.1, AC008738.5, AC008743.1, AC008750.5, AC008760.2, AC008763.1, AC008764.6, AC008764.7, AC008875.1, AC008878.3, AC008897.2, AC009061.1, AC009088.3, AC009093.2, AC009093.4, AC009093.6, AC009097.4,
AC009118.1, AC009118.2, AC009120.5, AC009126.1, AC009127.1, AC009133.2, AC009133.4, AC009163.6, AC009163.7, AC009229.1, AC009292.2, AC009309.1, AC009320.1, AC009403.2, AC009495.2, AC009495.3, AC009509.2, AC009560.1, AC009570.1, AC009630.2, AC009686.1, AC009720.1, AC009779.5, AC009803.2, AC009812.1,
AC009902.3, AC009961.1, AC010198.1, AC010201.1, AC010205.1, AC010223.1, AC010271.2, AC010319.3, AC010319.5, AC010325.2, AC010327.5, AC010333.1, AC010333.3, AC010335.1, AC010336.1, AC010401.1, AC010504.1, AC010542.2, AC010547.2, AC010632.1, AC010654.1, AC010735.2, AC010761.2, AC010761.5, AC010761.6,
AC010883.1, AC010894.3, AC010973.2, AC010980.1, AC010983.1, AC010997.3, AC010997.5, AC011005.4, AC011337.1, AC011352.1, AC011352.3, AC011374.1, AC011389.2, AC011445.2, AC011450.1, AC011455.1, AC011466.1, AC011466.3, AC011468.3, AC011472.3, AC011474.2, AC011474.3, AC011481.1, AC011498.1, AC011498.3,
AC011500.3, AC011509.1, AC011518.1, AC011601.1, AC011611.2, AC011731.1, AC011815.1, AC011815.2, AC012065.1, AC012073.1, AC012150.1, AC012150.2, AC012213.4, AC012306.2, AC012307.1, AC012313.7, AC012313.9, AC012358.3, AC012363.1, AC012366.1, AC012368.1, AC012435.3, AC012456.2, AC012506.2, AC012507.3,
AC012508.2, AC012615.1, AC013394.1, AC013451.2, AC013480.1, AC013565.3, AC013726.1, AC015712.1, AC015726.2, AC015795.1, AC015802.4, AC015802.5, AC015813.1, AC015813.4, AC015819.2, AC015849.2, AC015871.4, AC015878.2, AC015911.2, AC015912.3, AC015936.2, AC015967.1, AC016027.1, AC016257.1, AC016383.1,
AC016405.2, AC016526.4, AC016700.3, AC016722.3, AC016737.2, AC016738.1, AC016831.1, AC016876.3, AC017048.3, AC017083.1, AC017100.1, AC017104.1, AC017104.3, AC018450.1, AC018521.2, AC018521.4, AC018558.2, AC018638.7, AC018653.1, AC018761.2, AC018814.1, AC018926.2, AC019131.1, AC019211.1, AC019254.1,
AC019254.2, AC020558.1, AC020559.1, AC020656.2, AC020659.2, AC020661.4, AC020743.2, AC020765.2, AC020891.1, AC020900.1, AC020910.5, AC020922.4, AC020978.5, AC021016.3, AC021087.4, AC021188.1, AC021242.3, AC021422.1, AC021491.1, AC021549.1, AC021594.2, AC021678.2, AC022007.1, AC022034.4, AC022098.2,
AC022098.4, AC022113.1, AC022146.2, AC022182.1, AC022182.2, AC022201.2, AC022364.1, AC022509.3, AC022509.4, AC022596.2, AC022613.2, AC022706.1, AC022778.1, AC022784.3, AC022784.6, AC022884.1, AC022893.1, AC022916.1, AC022916.4, AC022929.2, AC023051.1, AC023300.1, AC023389.1, AC023790.2, AC023794.6,
AC023946.1, AC024267.3, AC024267.6, AC024451.4, AC024560.1, AC024651.2, AC024909.1, AC025031.4, AC025048.1, AC025165.5, AC025259.1, AC025262.1, AC025280.1, AC025287.2, AC025437.4, AC025580.3, AC025754.1, AC025766.1, AC025822.2, AC025857.2, AC026191.1, AC026202.2, AC026202.3, AC026401.1, AC026458.2,
AC026471.1, AC026691.1, AC026770.1, AC026780.2, AC026785.3, AC026803.2, AC027031.2, AC027237.4, AC027335.1, AC027449.1, AC027601.3, AC027644.3, AC027682.4, AC027682.6, AC027796.1, AC027801.1, AC034102.3, AC034102.6, AC034223.1, AC036176.3, AC040914.1, AC040934.1, AC044839.2, AC044849.1, AC048341.2,
AC048344.4, AC048383.1, AC051619.4, AC051619.6, AC051619.7, AC051619.8, AC051649.1, AC055716.3, AC060234.1, AC062004.1, AC064801.1, AC064805.1, AC064807.3, AC064836.2, AC067750.1, AC067751.1, AC067930.1, AC068189.1, AC068205.1, AC068205.2, AC068389.2, AC068418.1, AC068473.5, AC068580.1, AC068643.1,
AC068672.1, AC068675.1, AC068724.1, AC068790.6, AC068880.2, AC068898.2, AC068985.1, AC068987.2, AC069148.1, AC069209.1, AC069213.1, AC069234.1, AC073046.1, AC073263.2, AC073283.2, AC073314.1, AC073389.1, AC073508.3, AC073530.1, AC073657.1, AC073896.4, AC073957.1, AC074011.1, AC074032.1, AC074050.2,
AC074212.1, AC074237.1, AC074286.1, AC074327.1, AC074344.2, AC078802.1, AC078828.1, AC078846.1, AC078850.2, AC078852.2, AC078880.2, AC078883.2, AC078909.1, AC079171.1, AC079174.1, AC079305.1, AC079305.3, AC079313.2, AC079336.1, AC079414.3, AC079610.1, AC079834.2, AC079949.1, AC079949.2, AC080013.5,
AC080078.1, AC080129.1, AC080188.1, AC083801.2, AC083843.2, AC083880.1, AC083900.1, AC084018.1, AC084018.2, AC084036.1, AC084082.1, AC084211.1, AC084346.1, AC084398.2, AC084781.1, AC084809.1, AC087164.1, AC087190.2, AC087222.1, AC087239.1, AC087289.2, AC087289.5, AC087388.1, AC087392.5, AC087521.1,
AC087521.3, AC087623.1, AC087623.2, AC087623.3, AC087627.1, AC087741.1, AC087752.3, AC090023.2, AC090115.1, AC090150.2, AC090360.1, AC090409.1, AC090503.1, AC090510.3, AC090527.3, AC090559.2, AC090587.2, AC090607.5, AC090617.1, AC090630.1, AC090791.1, AC090826.2, AC090844.2, AC090912.1, AC090948.2,
AC090952.2, AC091045.1, AC091062.1, AC091153.4, AC091212.1, AC091271.1, AC091564.2, AC091564.6, AC091736.1, AC091946.1, AC091979.2, AC092067.1, AC092068.2, AC092117.1, AC092140.1, AC092143.2, AC092155.1, AC092168.2, AC092171.4, AC092265.1, AC092295.1, AC092422.1, AC092431.1, AC092590.1, AC092687.2,
AC092720.1, AC092747.1, AC092802.2, AC092807.1, AC092807.3, AC092920.1, AC092944.1, AC093010.2, AC093152.1, AC093206.1, AC093248.1, AC093249.2, AC093334.1, AC093424.1, AC093503.1, AC093512.1, AC093523.1, AC093620.1, AC093702.1, AC093799.1, AC093904.1, AC096649.1, AC096669.1, AC096745.2, AC096920.1,
AC097358.2, AC097372.1, AC097381.3, AC097532.2, AC097639.1, AC098614.1, AC098828.2, AC098850.2, AC098934.4, AC099343.2, AC099398.1, AC099508.1, AC099524.1, AC099541.1, AC099550.1, AC099681.2, AC099788.1, AC100778.1, AC100778.3, AC100786.2, AC100791.1, AC100791.2, AC100793.2, AC100835.1, AC100839.2,
AC100861.2, AC103563.2, AC103564.1, AC103724.3, AC103740.2, AC103809.1, AC103925.1, AC103952.1, AC104063.1, AC104123.1, AC104129.1, AC104389.2, AC104411.1, AC104506.1, AC104532.2, AC104564.3, AC104640.1, AC104653.2, AC104662.2, AC104695.4, AC104777.1, AC104984.1, AC104985.2, AC105105.1, AC105137.2,
AC105206.1, AC105219.2, AC105275.1, AC105935.1, AC106028.2, AC106037.3, AC106732.1, AC106739.1, AC106799.1, AC106874.1, AC107294.3, AC107373.2, AC107884.2, AC108002.1, AC108097.1, AC108134.3, AC108463.2, AC108488.1, AC108676.1, AC108693.2, AC108868.2, AC110011.1, AC110058.1, AC110285.5, AC110285.6,
AC110769.1, AC110769.2, AC111149.2, AC111152.2, AC112220.2, AC112236.2, AC112495.1, AC112907.3, AC113398.2, AC114271.1, AC114489.1, AC114730.1, AC114803.1, AC114956.1, AC114956.3, AC115102.1, AC115618.1, AC116021.1, AC116025.2, AC116036.2, AC116312.1, AC116337.3, AC116351.2, AC116366.1, AC117383.1,
AC117386.1, AC117394.2, AC117500.3, AC118553.1, AC118658.1, AC118754.2, AC118755.1, AC118755.2, AC119427.1, AC120024.1, AC120114.2, AC121338.1, AC121338.2, AC121761.2, AC121764.1, AC123595.1, AC123595.2, AC124067.1, AC124276.1, AC124283.1, AC124319.1, AC124861.1, AC125494.1, AC125603.1, AC125613.1,
AC126178.1, AC126696.1, AC126763.1, AC126773.6, AC127002.2, AC127521.1, AC127522.1, AC127526.1, AC128687.2, AC128709.1, AC128709.3, AC129492.2, AC130371.1, AC131009.2, AC131235.3, AC131254.2, AC132872.2, AC132872.3, AC133106.1, AC133550.3, AC133552.5, AC133919.1, AC134043.2, AC134312.6, AC134682.1,
AC134772.1, AC135048.3, AC135050.3, AC135050.5, AC135178.4, AC135782.3, AC136475.4, AC136475.5, AC136475.7, AC136489.1, AC137590.2, AC137630.3, AC138123.1, AC138207.4, AC138393.3, AC138466.1, AC138512.1, AC139149.1, AC139530.1, AC140725.1, AC142472.1, AC144450.1, AC144831.1, AC144836.1, AC145285.2,
AC145285.3, AC145285.6, AC147651.3, AC148477.2, AC211433.2, AC233280.1, AC233992.1, AC233992.3, AC239799.1, AC241644.3, AC242426.2, AC242426.3, AC242842.1, AC243571.2, AC243585.2, AC243829.1, AC243965.2, AC243967.3, AC244034.2, AC244453.2, AC245014.1, AC245014.3, AC245041.2, AC245052.1, AC245140.2,
AC245884.8, AC246785.3, AC254629.1, AC254633.1, ACAA1, ACACA, ACAD10, ACAD11, ACAD8, ACAD9, ACADM, ACADS, ACADSB, ACADVL, ACAP1, ACAP2, ACAP3, ACAT1, ACAT2, ACBD4, ACBD5, ACBD7, ACCS, ACE, ACE2,
ACER1, ACER2, ACER3, ACHE, ACIN1, ACKR3, ACLY, ACO1, ACO2, ACOD1, ACOT11, ACOT13, ACOT2, ACOT7, ACOT8, ACOT9, ACOX1, ACOX2, ACOX3, ACOXL, ACOXL-AS1, ACP1, ACP2, ACP3, ACP5,
ACRBP, ACSBG1, ACSF3, ACSL1, ACSL3, ACSL4, ACSL5, ACSM1, ACSM4, ACSS2, ACSS3, ACTA2, ACTB, ACTBL2, ACTE1P, ACTG1, ACTG1P25, ACTL6A, ACTL6B, ACTL8, ACTMAP, ACTN1, ACTN1-DT, ACTN2, ACTN4,
ACTR10, ACTR1B, ACTR2, ACTR3, ACTR3C, ACTR6, ACTR8, ACVR1, ACVR1C, ACVR2A, ACVRL1, ACY1, ACY3, ACYP2, AD000671.3, ADA, ADA2, ADAM10, ADAM11, ADAM12, ADAM15, ADAM17, ADAM22, ADAM23, ADAM28,
ADAM29, ADAM32, ADAM9, ADAMDEC1, ADAMTS1, ADAMTS13, ADAMTS15, ADAMTS17, ADAMTS18, ADAMTS19, ADAMTS20, ADAMTS3, ADAMTS6, ADAMTS7, ADAMTS7P4, ADAMTS8, ADAMTS9, ADAMTSL3, ADAMTSL4, ADAMTSL5, ADAP1, ADAP2, ADAR, ADARB1, ADAT1,
ADAT2, ADAT3, ADCK1, ADCK2, ADCK5, ADCY1, ADCY3, ADCY4, ADCY5, ADCY7, ADCY9, ADCYAP1, ADCYAP1R1, ADD1, ADD2, ADD3, ADD3-AS1, ADGB, ADGB-DT, ADGRA2, ADGRA3, ADGRB2, ADGRB3, ADGRD1, ADGRE1,
ADGRE2, ADGRE3, ADGRE5, ADGRF1, ADGRF3, ADGRF4, ADGRG1, ADGRG3, ADGRG6, ADGRG7, ADGRL1, ADGRL1-AS1, ADGRL2, ADGRL3, ADGRV1, ADH5P3, ADH7, ADHFE1, ADIPOR2, ADISSP, ADK, ADM, ADNP, ADNP2, ADORA1,
ADORA2A, ADORA2B, ADPGK, ADPGK-AS1, ADPRH, ADPRM, ADPRS, ADRA1A, ADRA1B, ADRA1D, ADRA2A, ADRA2B, ADRA2C, ADRB1, ADRB3, ADRM1, ADSL, ADSS1, ADSS2, ADTRP, AEBP2, AF106564.1, AF111167.1, AF124730.1, AF129075.2,
AF129408.1, AF213884.3, AFAP1, AFAP1L2, AFDN, AFF1, AFF3, AFF4, AFF4-DT, AFG1L, AFG2A, AFG2B, AFG3L1P, AFG3L2, AFMID, AGAP1, AGAP2, AGAP2-AS1, AGAP3, AGBL2, AGBL3, AGBL5, AGBL5-AS1, AGFG1, AGFG2,
AGGF1, AGK, AGK-DT, AGL, AGO1, AGO2, AGO3, AGPAT1, AGPAT2, AGPAT3, AGPAT4, AGPAT5, AGR2, AGRN, AGT, AGTPBP1, AGTR1, AGTRAP, AHCTF1, AHCY, AHCYL1, AHCYL2, AHDC1, AHI1, AHI1-DT,
AHNAK, AHNAK2, AHR, AHRR, AHSA1, AHSA2P, AICDA, AIDA, AIF1, AIF1L, AIFM1, AIFM2, AIG1, AIM2, AIMP2, AIP, AIPL1, AIRE, AIRIM, AIRN, AJM1, AJUBA, AK2, AK3, AK3P4,
AK4, AK5, AK7, AK9, AKAIN1, AKAP1, AKAP1-DT, AKAP10, AKAP12, AKAP13, AKAP17A, AKAP19, AKAP2, AKAP3, AKAP5, AKAP6, AKAP7, AKAP8, AKAP8L, AKAP9, AKIP1, AKIRIN1, AKIRIN2, AKNA, AKNAD1,
AKR1A1, AKR1B1, AKR1B15, AKR1C2, AKR1C3, AKR1D1, AKR1E2, AKR7A2, AKR7A3, AKT1, AKT1S1, AKT2, AKT3, AKTIP, AL008626.1, AL008718.2, AL009181.1, AL020996.1, AL020997.2, AL021393.1, AL021878.2, AL022157.1, AL022313.2, AL022315.1, AL022328.1,
AL022724.2, AL023693.1, AL023803.3, AL023806.1, AL023881.1, AL031275.1, AL031432.3, AL031587.2, AL031665.2, AL031668.1, AL031733.2, AL031773.1, AL033381.1, AL033381.2, AL033528.2, AL034374.1, AL034376.2, AL034428.1, AL034548.1, AL035420.3, AL035701.1, AL049597.2, AL049775.3, AL049780.2, AL049796.1,
AL049874.3, AL050320.1, AL050338.1, AL050403.2, AL050404.1, AL078581.3, AL078612.1, AL080251.1, AL080276.2, AL109614.1, AL109811.4, AL109976.1, AL117332.1, AL117335.1, AL117378.2, AL118508.2, AL118558.3, AL121578.3, AL121612.1, AL121672.1, AL121759.1, AL121761.1, AL121820.2, AL121845.4, AL121890.3,
AL121890.5, AL121906.1, AL121944.1, AL121985.1, AL121987.1, AL121988.1, AL132642.1, AL132712.1, AL132801.1, AL132857.1, AL133346.1, AL133396.2, AL133410.1, AL133551.1, AL135818.1, AL135905.1, AL135936.1, AL135960.1, AL136131.3, AL136298.1, AL136301.1, AL136309.4, AL136361.1, AL136982.7, AL136985.1,
AL137060.3, AL137141.1, AL137802.2, AL137856.1, AL138690.1, AL138760.1, AL138762.1, AL138767.1, AL138831.1, AL138831.2, AL138899.1, AL138966.2, AL138995.1, AL139035.1, AL139099.4, AL139118.1, AL139161.1, AL139246.4, AL139280.1, AL139286.2, AL139288.1, AL139327.2, AL139384.2, AL139412.1, AL139420.2,
AL139424.1, AL139807.1, AL157413.1, AL157762.1, AL157813.1, AL157832.1, AL157888.1, AL157904.1, AL158071.4, AL158151.3, AL158151.4, AL158211.3, AL158817.1, AL158832.1, AL158835.2, AL160290.1, AL160291.1, AL160313.1, AL160396.1, AL160408.2, AL160411.1, AL161421.1, AL161640.1, AL161668.1, AL161729.3,
AL161756.1, AL161772.1, AL161785.3, AL161937.1, AL162151.1, AL162171.1, AL162258.2, AL162412.1, AL162497.1, AL162591.2, AL162595.2, AL162713.1, AL163953.1, AL353708.3, AL353732.1, AL353771.1, AL353801.1, AL353801.3, AL353803.4, AL353803.5, AL354811.1, AL354892.1, AL354919.2, AL355076.2, AL355303.1,
AL355472.2, AL355482.1, AL355490.2, AL355581.1, AL355870.1, AL355994.3, AL356017.1, AL356108.1, AL356310.1, AL356441.1, AL356488.2, AL356489.1, AL356752.1, AL356859.1, AL357033.3, AL357078.1, AL357127.1, AL357140.2, AL357314.1, AL357936.1, AL358115.1, AL358472.4, AL358790.1, AL358876.2, AL358933.1,
AL359182.1, AL359232.1, AL359258.2, AL359317.1, AL359397.1, AL359551.1, AL359636.1, AL359710.1, AL359711.2, AL359764.1, AL359878.1, AL359915.1, AL359979.1, AL360012.1, AL360182.2, AL365295.1, AL365356.3, AL365356.4, AL365436.2, AL390066.1, AL390195.1, AL390760.1, AL390816.2, AL390860.1, AL390866.1,
AL391069.3, AL391834.1, AL392046.1, AL392089.1, AL392172.1, AL442071.1, AL442128.2, AL445190.1, AL445288.1, AL445309.1, AL445490.1, AL445649.1, AL449423.1, AL450267.1, AL450344.3, AL450468.2, AL450992.1, AL451007.2, AL451042.1, AL451069.2, AL451085.1, AL499627.1, AL512288.1, AL512380.2, AL512488.1,
AL512506.1, AL512598.1, AL512625.2, AL512649.2, AL513165.1, AL513211.1, AL513314.1, AL513314.2, AL513327.1, AL583722.1, AL583722.2, AL583810.3, AL589642.2, AL589739.1, AL590227.1, AL590714.1, AL590867.1, AL591222.1, AL591845.1, AL592071.1, AL592114.3, AL592295.4, AL592494.2, AL596087.3, AL596094.1,
AL596244.1, AL627171.1, AL627309.3, AL645465.1, AL645608.1, AL645608.7, AL645608.8, AL645924.1, AL645939.4, AL645941.1, AL645941.3, AL662797.1, AL662844.3, AL662844.4, AL669970.2, AL671710.1, AL691403.2, AL691432.2, AL691482.3, AL731577.2, AL732292.2, AL807740.1, AL807752.3, AL844908.2, ALAD,
ALAS1, ALCAM, ALDH16A1, ALDH1A2, ALDH1A3, ALDH1A3-AS1, ALDH1L1, ALDH1L2, ALDH2, ALDH3A1, ALDH3A2, ALDH3B1, ALDH3B2, ALDH4A1, ALDH5A1, ALDH6A1, ALDH7A1, ALDH9A1, ALDOA, ALG1, ALG10, ALG10B, ALG13, ALG14, ALG1L9P,
ALG2, ALG3, ALG5, ALG6, ALG8, ALG9, ALKAL1, ALKBH1, ALKBH2, ALKBH3, ALKBH3-AS1, ALKBH4, ALKBH5, ALKBH6, ALKBH7, ALKBH8, ALMS1, ALOX12B, ALOX12P2, ALOX15, ALOX5, ALOX5AP, ALOXE3, ALPK1, ALPK2,
ALPL, ALS2, ALS2CL, ALX4, ALYREF, AMACR, AMANZI, AMBRA1, AMD1, AMDHD1, AMDHD2, AMER1, AMER3, AMFR, AMIGO1, AMIGO2, AMIGO3, AMMECR1, AMMECR1L, AMN1, AMN1-AS1, AMOT, AMOTL1, AMOTL2, AMPD2,
AMPD3, AMPH, AMZ2, AMZ2P1, ANAPC1, ANAPC10, ANAPC11, ANAPC13, ANAPC15, ANAPC16, ANAPC2, ANAPC4, ANAPC5, ANAPC7, ANG, ANGEL1, ANGEL2, ANGPT1, ANGPTL2, ANGPTL4, ANGPTL6, ANK2, ANK3, ANKAR, ANKEF1,
ANKFN1, ANKFY1, ANKH, ANKHD1, ANKHD1-DT, ANKHD1-EIF4EBP3, ANKIB1, ANKMY1, ANKMY2, ANKRD1, ANKRD10, ANKRD11, ANKRD11-AS2, ANKRD12, ANKRD13A, ANKRD13C, ANKRD13C-DT, ANKRD13D, ANKRD16, ANKRD17, ANKRD17-DT, ANKRD18B, ANKRD19P, ANKRD2, ANKRD20A1,
ANKRD20A11P, ANKRD20A3P, ANKRD20A5P, ANKRD22, ANKRD23, ANKRD24, ANKRD26, ANKRD27, ANKRD28, ANKRD29, ANKRD31, ANKRD33, ANKRD33B, ANKRD33BP1, ANKRD34A, ANKRD34B, ANKRD36, ANKRD36B, ANKRD36C, ANKRD37, ANKRD39, ANKRD40, ANKRD42, ANKRD42-DT, ANKRD44,
ANKRD46, ANKRD49, ANKRD50, ANKRD52, ANKRD53, ANKRD54, ANKRD55, ANKRD55-AS1, ANKRD6, ANKRD62, ANKRD62P1, ANKRD63, ANKS1A, ANKS1B, ANKS6, ANKUB1, ANKZF1, ANLN, ANO1, ANO10, ANO3, ANO6, ANO7, ANO8, ANO9,
ANOS1, ANP32A, ANP32B, ANP32E, ANPEP, ANTKMT, ANTXR1, ANTXR2, ANXA1, ANXA11, ANXA2, ANXA2R, ANXA2R-AS1, ANXA3, ANXA4, ANXA5, ANXA6, ANXA8, ANXA8L1, AOAH, AOC2, AOPEP, AOX1, AP000282.1, AP000317.1,
AP000350.5, AP000355.1, AP000424.2, AP000547.3, AP000640.1, AP000692.2, AP000757.2, AP000769.2, AP000879.2, AP000936.1, AP000944.1, AP001005.3, AP001046.1, AP001062.2, AP001107.3, AP001107.5, AP001160.2, AP001160.3, AP001178.1, AP001180.2, AP001189.4, AP001266.2, AP001267.1, AP001267.2, AP001267.4,
AP001269.4, AP001363.2, AP001412.1, AP001432.1, AP001437.1, AP001453.1, AP001469.2, AP001496.1, AP001596.1, AP001922.6, AP001972.4, AP002358.1, AP002433.1, AP002439.1, AP002478.2, AP002761.2, AP003031.1, AP003059.2, AP003064.1, AP003064.2, AP003068.1, AP003071.1, AP003119.3, AP003123.1, AP003174.1,
AP003354.2, AP003392.4, AP003396.3, AP003419.2, AP003419.3, AP003472.2, AP003476.1, AP003555.1, AP003680.1, AP003900.1, AP004609.1, AP004609.3, AP005120.1, AP005131.2, AP005137.2, AP005202.1, AP005329.3, AP005432.1, AP005432.2, AP005482.2, AP006287.2, AP006621.1, AP006748.1, AP1B1, AP1G1,
AP1G2, AP1M1, AP1M2, AP1S1, AP1S2, AP1S3, AP2A1, AP2A2, AP2B1, AP2M1, AP2S1, AP3B1, AP3B2, AP3D1, AP3M1, AP3M2, AP3S1, AP3S2, AP4B1, AP4E1, AP4M1, AP4S1, AP5B1, AP5M1, AP5S1,
AP5Z1, APAF1, APBA1, APBA2, APBA3, APBB1, APBB1IP, APBB2, APBB3, APC, APC2, APCDD1, APCDD1L, APCDD1L-DT, APEX1, APH1A, APH1B, API5, APIP, APLF, APLN, APLP1, APLP2, APMAP, APOA5,
APOBEC1, APOBEC3A, APOBEC3B, APOBEC3C, APOBEC3D, APOBEC3F, APOBEC3G, APOBEC3H, APOBR, APOL1, APOL2, APOL3, APOL4, APOL6, APOLD1, APOLTP, APOM, APOO, APP, APP-DT, APPBP2, APRT, APTR, APTX, AQP1,
AQP11, AQP3, AQP4, AQP5, AQP5-AS1, AQP6, AQP7, AQR, ARAF, ARAP1, ARAP1-AS2, ARAP2, ARAP3, ARB2A, AREG, AREL1, ARF1, ARF3, ARF4, ARF5, ARF6, ARFGAP2, ARFGAP3, ARFGEF1, ARFGEF1-DT,
ARFGEF2, ARFGEF3, ARFIP1, ARFIP2, ARFRP1, ARG2, ARGLU1, ARHGAP1, ARHGAP10, ARHGAP12, ARHGAP15, ARHGAP17, ARHGAP18, ARHGAP20, ARHGAP21, ARHGAP22, ARHGAP23, ARHGAP24, ARHGAP25, ARHGAP26, ARHGAP27, ARHGAP28, ARHGAP29, ARHGAP29-AS1, ARHGAP30,
ARHGAP31, ARHGAP31-AS1, ARHGAP32, ARHGAP33, ARHGAP35, ARHGAP4, ARHGAP40, ARHGAP42-AS1, ARHGAP45, ARHGAP5, ARHGAP6, ARHGAP9, ARHGDIA, ARHGDIB, ARHGEF1, ARHGEF10L, ARHGEF11, ARHGEF12, ARHGEF15, ARHGEF16, ARHGEF17, ARHGEF17-AS1, ARHGEF18, ARHGEF2, ARHGEF2-AS2,
ARHGEF26-AS1, ARHGEF28, ARHGEF3, ARHGEF33, ARHGEF37, ARHGEF38, ARHGEF39, ARHGEF4, ARHGEF4-AS1, ARHGEF40, ARHGEF5, ARHGEF6, ARHGEF7, ARHGEF7-AS2, ARHGEF9, ARID1A, ARID1B, ARID2, ARID3A, ARID3B, ARID4B, ARID5A, ARID5B, ARIH1, ARIH2,
ARIH2OS, ARK2C, ARK2N, ARL1, ARL11, ARL13B, ARL14, ARL14EP, ARL14EPL, ARL15, ARL16, ARL2, ARL2-SNX15, ARL2BP, ARL3, ARL4A, ARL4C, ARL4D, ARL5A, ARL5AP3, ARL5B, ARL6IP1, ARL6IP4, ARL6IP5, ARL6IP6,
ARL8A, ARL8B, ARMC1, ARMC10, ARMC12, ARMC2, ARMC3, ARMC5, ARMC6, ARMC7, ARMC8, ARMC9, ARMCX3, ARMCX5, ARMCX5-GPRASP2, ARMH3, ARNT2, ARPC1A, ARPC1B, ARPC2, ARPC3, ARPC4, ARPC4-TTLL3, ARPC5, ARPC5L,
ARPP19, ARRB1, ARRB2, ARRDC1, ARRDC1-AS1, ARRDC2, ARRDC3, ARRDC3-AS1, ARSA, ARSB, ARSD, ARSF, ARSG, ARSJ, ARSK, ARSL, ARTN, ARV1, ARVCF, ASAH1, ASAH2B, ASAP1, ASAP2, ASAP3, ASB12,
ASB13, ASB15-AS1, ASB16-AS1, ASB2, ASB5, ASB6, ASB7, ASB8, ASCC1, ASCC2, ASCL2, ASF1A, ASF1B, ASGR1, ASH1L, ASH2L, ASIC1, ASIC2, ASL, ASNS, ASNSD1, ASPHD1, ASPHD2, ASPSCR1, ASS1,
ASTE1, ASTL, ASTN2, ASXL1, ASXL2, ATAD1, ATAD2, ATAD2B, ATAD3A, ATAD3B, ATAD5, ATAT1, ATCAY, ATE1, ATF1, ATF3, ATF4, ATF5, ATF7, ATF7-NPFF, ATF7IP, ATF7IP2, ATG10, ATG101, ATG12,
ATG13, ATG14, ATG16L1, ATG16L2, ATG2A, ATG3, ATG4B, ATG4C, ATG4D, ATG5, ATG7, ATG9A, ATG9B, ATIC, ATL1, ATL2, ATL3, ATM, ATMIN, ATN1, ATOH8, ATOSA, ATOSB, ATOX1, ATP10A,
ATP10B, ATP10D, ATP11C, ATP13A2, ATP13A3, ATP13A4, ATP13A5, ATP1A1, ATP1A1-AS1, ATP1A3, ATP1B1, ATP1B3, ATP2A2, ATP2A3, ATP2B1, ATP2B1-AS1, ATP2B2, ATP2B4, ATP2C1, ATP4A, ATP5F1A, ATP5F1B, ATP5F1C, ATP5F1D, ATP5F1E,
ATP5IF1, ATP5MC1, ATP5MC2, ATP5MC3, ATP5ME, ATP5MFP1, ATP5MG, ATP5MGP7, ATP5MJ, ATP5MK, ATP5PB, ATP5PD, ATP5PDP1, ATP5PDP3, ATP5PF, ATP5PO, ATP6V0A1, ATP6V0A2, ATP6V0A4, ATP6V0B, ATP6V0C, ATP6V0CP3, ATP6V0D1, ATP6V0D1-DT, ATP6V0D2,
ATP6V0E1, ATP6V0E2, ATP6V0E2-AS1, ATP6V1A, ATP6V1B1-AS1, ATP6V1B2, ATP6V1C1, ATP6V1D, ATP6V1E1, ATP6V1E2, ATP6V1F, ATP6V1FP2, ATP6V1G1, ATP6V1G2, ATP6V1G2-DDX39B, ATP6V1H, ATP7A, ATP7B, ATP8A2, ATP8B1, ATP8B1-AS1, ATP8B2, ATP8B3, ATP8B4, ATP9A,
ATP9B, ATPAF1, ATPAF2, ATPSCKMT, ATR, ATRAID, ATRN, ATRX, ATXN1, ATXN10, ATXN1L, ATXN2, ATXN2-AS, ATXN2L, ATXN3, ATXN7, ATXN7L1, ATXN7L2, ATXN7L3, ATXN7L3-AS1, ATXN7L3B, AUH, AUNIP, AUP1, AURKA,
AURKAIP1, AURKB, AUTS2, AVL9, AVPI1, AVPR1B, AVPR1B-DT, AVPR2, AWAT2, AXDND1, AXIN1, AXIN2, AXL, AZGP1, AZGP1P1, AZGP1P2, AZI2, AZIN1, AZIN2, AZU1, B2M, B3GALNT1, B3GALNT2, B3GALT4, B3GALT5,
B3GALT5-AS1, B3GALT6, B3GALT9, B3GAT3, B3GLCT, B3GNT3, B3GNT4, B3GNT5, B3GNT7, B4GALNT1, B4GALNT2, B4GALNT3, B4GALT1, B4GALT1-AS1, B4GALT3, B4GALT4, B4GALT5, B4GALT6, B4GALT7, B9D1, BAALC, BABAM2, BACC1, BACE1, BACE2,
BACH2, BAD, BAG1, BAG3, BAG5, BAG6, BAHCC1, BAHD1, BAIAP2, BAIAP2-DT, BAIAP2L1, BAK1, BAMBI, BANF1, BANK1, BANP, BAP1, BARD1, BARHL1, BARX2, BASP1, BASP1-AS1, BATF, BATF2, BATF3,
BAX, BAZ1A, BAZ1A-AS1, BAZ2A, BAZ2B, BBC3, BBIP1, BBOF1, BBOX1, BBS1, BBS10, BBS12, BBS2, BBS4, BBS5, BBS7-DT, BBX, BCAM, BCAN-AS2, BCAP29, BCAP31, BCAR1, BCAR3, BCAS2, BCAS3,
BCAS4, BCAT1, BCAT2, BCCIP, BCDIN3D, BCKDHA, BCKDHB, BCKDK, BCL10, BCL11A, BCL11B, BCL2, BCL2A1, BCL2L1, BCL2L11, BCL2L12, BCL2L13, BCL2L14, BCL3, BCL6, BCL6B, BCL7A, BCL7B, BCL7C, BCL9,
BCL9L, BCO2, BCOR, BCORL1, BCR, BCRP2, BCS1L, BCYRN1, BDH1, BDH2, BDKRB2, BDNF, BDP1, BEAN1, BECN1, BEGAIN, BEND3, BEND4, BEND6, BEND7, BEST1, BEST3, BET1, BET1L, BFAR,
BFSP1, BFSP2, BGLAP, BHLHA15, BHLHE22-AS1, BHLHE40, BHLHE40-AS1, BHLHE41, BHMT, BICC1, BICD1, BICD1-AS1, BICD2, BICDL1, BICDL2, BICRA, BICRA-AS2, BICRAL, BID, BIK, BIN1, BIN2, BIRC2, BIRC3, BIRC5,
BIRC6, BIRC7, BISPR, BIVM, BKGD, BLACAT1, BLCAP, BLK, BLM, BLMH, BLNK, BLOC1S1, BLOC1S2, BLOC1S3, BLOC1S4, BLOC1S5, BLOC1S5-TXNDC5, BLOC1S6, BLTP1, BLTP2, BLTP3A, BLTP3B, BLTP3B-DT, BLVRA, BLZF1,
BMAL1, BMERB1, BMF, BMI1, BMP1, BMP2, BMP2K, BMP2K-DT, BMP4, BMP7, BMP8A, BMP8B, BMPER, BMPR1A, BMPR1B, BMPR2, BMS1, BMS1P1, BMS1P4, BMS1P4-AGAP5, BNC2, BNC2-AS1, BNIP1, BNIP3, BNIP3L,
BOC, BOD1, BOD1L1, BOLA1, BOLA3, BOLA3-DT, BOLL, BOP1, BORCS5, BORCS7, BORCS8, BPGM, BPHL, BPNT1, BPTF, BRAF, BRAP, BRAT1, BRCA1, BRCA2, BRCC3, BRD1, BRD10, BRD2, BRD3,
BRD3OS, BRD4, BRD7, BRD9, BRD9P1, BRF1, BRF2, BRI3, BRI3BP, BRINP2, BRINP3, BRINP3-DT, BRIX1, BRK1, BRME1, BRMS1, BROX, BRPF1, BRPF3, BRSK1, BRSK2, BRWD1, BRWD3, BSCL2, BSDC1,
BSG, BSN, BSN-DT, BSPRY, BST1, BST2, BSX, BTAF1, BTBD1, BTBD10, BTBD18, BTBD19, BTBD2, BTBD3, BTBD6, BTBD7, BTBD8, BTBD9, BTC, BTD, BTF3, BTF3L4, BTG1, BTG2, BTG2-DT,
BTG3, BTK, BTLA, BTN2A2, BTN2A3P, BTNL12P, BTRC, BUB1B, BUB3, BUD13, BUD13-DT, BUD23, BUD31, BX284668.6, BX322234.2, BX322559.1, BX323046.1, BX539320.1, BYSL, BZW1, BZW1-AS1, BZW2, C10orf105, C10orf143, C10orf55
